Pulmonary Fibrosis
Homo sapiens, Enrichr library DisGeNET

Set type: genes associated with a disease
Resource: https://www.disgenet.org

Genes (431):
ABCA3, ABCG1, ACE, ACE2, ACO2, ADIPOQ, ADIPOR1, ADM, ADORA2B, AEBP1, AGER, AGT, AKT1, ANGPT1, ANXA1, ANXA5, AP3B1, APOA1, AREG, ARG1, ARID3A, ATG7, ATP11A, B3GAT3, BAD,
BARD1, BBC3, BDNF, BGN, BLM, BLMH, BMP7, BRD2, BRD4, BSG, CALCA, CASP1, CASP3, CAST, CAT, CAV1, CCL11, CCL17, CCL18, CCL2, CCL22, CCL3, CCL4, CCL5, CCN2,
CCN4, CCR2, CCR3, CCR4, CCR6, CCR7, CCR8, CD151, CD226, CD36, CD44, CDH1, CDH11, CEBPA, CEBPB, CEL, CFD, CFTR, CHI3L1, CHRM3, CLCA4, CMA1, COL1A1, COL1A2, COL3A1,
COPD, COX8A, CREBBP, CRIP1, CRISP2, CRLF1, CRMP1, CRNKL1, CRYAB, CSAD, CSF1, CSF2, CSF3, CSRP1, CTHRC1, CTLA4, CTSK, CXCL12, CXCL13, CXCL2, CXCL8, CXCR3, CXCR4, CYLD, CYSLTR1,
CYSLTR2, DAPK2, DCN, DCTN4, DCTN6, DECR1, DENR, DES, DKC1, DNER, DNM1L, DNMT1, DPP9, DSP, ECE1, EDN1, EGF, EGFR, EGR1, EIF3A, EIF6, ELANE, ELK1, ELN, ELOVL6,
ERBB2, ERBB3, ETS2, EZR, F2, F2R, F2RL1, F2RL2, F2RL3, F3, FAM111B, FAM13A, FAS, FBL, FGF1, FGF13, FGF2, FGF7, FKBP10, FN1, FOLR2, FOS, FOSL1, FOSL2, FOXM1,
FOXO3, FOXP3, FST, FSTL1, GDF15, GLB1, GLI1, GNA12, GREM1, GRHL2, HABP2, HAS2, HEY1, HGF, HIF1A, HLA-A, HLA-B, HLA-DPB1, HLA-DRB1, HLF, HMGB1, HMOX1, HPS1, HPS4, HSP90AB1,
HSPA4, HSPB3, HSPD1, ICAM1, ID1, IFI27, IFNG, IGF1, IGF2, IGFBP3, IGFBP5, IL10, IL12B, IL13, IL17A, IL17F, IL1A, IL1B, IL1RN, IL26, IL2RA, IL4, IL5, IL6, IL7,
IL9, ING4, IRAK1, IRF5, ISG20, ITGB6, IVD, KAT5, KLF2, KLF9, KRT8, LAMB1, LCLAT1, LGALS1, LGALS3, LMNA, LOX, LOXL1, LOXL2, LPAR1, LPAR2, LTB4R, LTBP4, LTBR, LUM,
MAPK3, MAPK7, MAPKAPK2, MARK2, MBTPS1, MECP2, METAP2, MFN2, MIP, MIR101-1, MIR10A, MIR122, MIR130A, MIR130B, MIR140, MIR142, MIR145, MIR154, MIR155, MIR18A, MIR200C, MIR21, MIR26B, MIR29C, MIR30A,
MIR326, MIR345, MIR378A, MIR425, MIR486-1, MIR96, MIRLET7D, MMP1, MMP12, MMP13, MMP19, MMP2, MMP3, MMP7, MMP9, MMRN1, MOK, MRC1, MRTFA, MSN, MSR1, MST1, MT-CO2, MTOR, MUC1,
MUC5AC, MUC5B, NFE2L2, NHP2, NKX2-5, NLRP1, NLRP3, NOP10, NOTCH4, NOX4, NR1I2, NTF3, OGG1, PARD3, PARN, PARP1, PARP9, PAWR, PDGFA, PDGFB, PDGFRA, PDK1, PIK3CA, PIK3CB, PIK3CD,
PIK3CG, PIN1, PINK1, PLA2G4A, PLAU, PLAUR, PLF, PLG, POLE3, PPARG, PR@, PRKCD, PRKN, PRRT2, PRSS55, PRTN3, PSMD9, PTCH1, PTGFR, PTGS2, PTK2, PTPN22, PTPRC, PTX3, PWAR1,
PWAR4, RAC1, RAC2, RAMP2, RAPGEF3, RBM45, RBP2, RCBTB1, RETNLB, ROBO4, RTEL1, RUMY2, S100A4, SARS1, SCGB1A1, SCGB3A2, SDC1, SDC2, SELE, SEMA7A, SERPINA1, SERPINB3, SERPINE1, SETD2, SFTPA1,
SFTPA2, SFTPC, SHH, SIRT3, SIRT7, SKIL, SLC27A5, SLC52A1, SLC52A2, SLIT2, SMAD2, SMAD3, SMAD4, SMAD7, SMN1, SMN2, SOCS1, SOD1, SOD3, SPARC, SPHK1, SPHK2, SPINT1, SPP1, SPZ1,
SRC, SSRP1, STAT1, STAT3, STAT4, STAT6, STC1, STN1, STX1A, STX2, SULF1, SULF2, TAGLN, TBP, TCIM, TERC, TERT, TFF1, TGFA, TGFB1, TGFB2, TGFB3, TGFBI, TGFBR2, THBS1,
THY1, TICAM2, TIMP1, TINF2, TLR2, TLR3, TMBIM6, TMED7, TMED7-TICAM2, TMPRSS4, TNC, TNF, TNFSF14, TNNC1, TOP1, TP53, TRIM16, TSC1, TSLP, TSPO, TWIST1, UCN3, UTRN, VEGFA, VEGFD,
VTN, VWF, WNT1, WT1, YY1, ZNRD2
